Gene list: obesity(DOID:9970)
Species: Caenorhabditis elegans
Database: WormEnrichr library Human Diseases from WormBase 2018
Set type: genes linked to a human disease

Genes (11):
tub-1 adpr-1 pept-1 nhr-85 bbs-1 rbg-3 kat-1 enpp-1 rab-7 hlh-34 C27A7.3
